Organism: Sus scrofa
Source: Gene Ontology annotations
Aspect: biological process
Evidence codes: IBA biological aspect of ancestor; IEA electronic annotation

Genes annotated directly (1):
- RUBCNL (rubicon like autophagy enhancer): involved in, IBA; IEA

GO term: autophagosome-endosome fusion
The process in which an autophagosome fuses with an endosome to create an intermediate autophagic organelle called amphisome.
Identifier: GO:0061910
Parent terms: is a vesicle fusion; part of macroautophagy
